Organism: Schizosaccharomyces pombe
Source: PomBase single-locus phenotype annotations

Genes whose perturbation gives this phenotype (1):
- spt6 (transcription elongation factor Spt6): spt6-1 (partial_amino_acid_deletion, Not assayed or wild type, Chromatin immunoprecipitation experiment) PMID:24100010

Phenotype: decreased protein localization to chromatin at transcribed regions during vegetative growth
A cell phenotype observed in the vegetative growth phase of the life cycle in which the localization of a protein to transcribed regions of chromatin is decreased.
Identifier: FYPO:0002910
Synonyms: decreased protein localisation to chromatin at transcribed regions during vegetative growth; decreased protein localization to transcribed chromatin regions during vegetative growth; reduced protein localization to chromatin at transcribed regions during vegetative growth
Parent terms: is a decreased protein localization to chromatin during vegetative growth
